Set: IX, left, paravermis
Species: Homo sapiens
Database: Harmonizome dataset Allen Brain Atlas Adult Human Brain Tissue Gene Expression Profiles
Set type: tissue
Association: gene-tissue associations by differential expression of gene across tissues
Measurement: gene expression by microarray

High expression (1639):
DMTF1 MED1 SF3B1 COG3 POLE DDX27 LUC7L3 NUP107 SPDYE5 NAT9 CPAP HNRNPA2B1 C5orf46 NAALADL1 BPTF RBM8A ZFC3H1 MTHFD1L LRCH3 ABCD4 EP300 RBM25 TULP3 CDK11A LOC150776
GFOD3P LCOR LINC00597 LINC00115 DNMT3B HNRNPA1P33 LOC731157 LOC441722 LUC7L2 NHEJ1 BICRAL SRRM1 MICAL3 CATSPER2P1 ZNF397 ZBTB34 SPEN TOPORS NELFCD AGO2 TOB2 SRRT TFAP2E RIOK3 RESF1
UHRF2 PAN2 POGZ MSANTD2 MANBA RNF144A PLAG1 DONSON ARFGEF3 GCN1 NUP160 PRRC2C EBLN2 LEAP2 PDIA2 CDK12 PKN2 CHRNE H2BC18 STX10 TRIM50 TRIR PWWP2A DRAM2 PLK5
PDS5A SECISBP2 ANKHD1 MACF1 ZXDC CCDC82 BAZ2A RASSF1 DPH7 TRMT44 RBM14 ZBTB39 LRRC37BP1 ZNF281 ABCA17P DLG1 RBBP6 MYH3 LOC284837 KLRG1 PRPF38A SLC71A3P MDC1 ZRSR2 TTC31
EGFL8 TRIM7 SMPD4 NUP35 BSDC1 MICU2 C1orf162 DDX17 RBL1 SRGAP2C DCAF13P3 PAGR1 ZNF143 HECTD1 NCAPD3 USP37 INO80 ANKRD10 DVL2 ELP1 NSFP1 TMEM259 LOC100133920 HPS4 LINC01205
WRAP73 LAMA5 SVEP1 WDR91 ZSCAN25 MIA LAS1L NVL ZNF300P1 APAF1 NFKBID LINC00265 EWSR1 SLC4A5 ZNF609 EZH2 ZNF830 FAM13A-AS1 CEP170 AFG3L1P PCBP4 NISCH FBL ANKRD6 LINC01530
ZNF514 SLTM DDX21 PRPF39 ATXN2L MCM3AP USP47 ILF3 RBM39 RC3H1 CASTOR3P LSM14A BTD R3HCC1L MRPS5 SLC35A3 ORM1 UPF3B MTERF4 LOC643441 KHDRBS1 LTA4H CCDC93 GLIS1 TTI2
DDX55 INO80D MAP2K3 H2BC5 UIMC1 ZFYVE26 UQCC4 ZBED4 USP49 DDX46 UBA2 MAML1 VPS53 RECQL4 PPP1R3E FBXO17 RALGDS DHX15 TAFAZZIN H2BC21 HNRNPM PCDHGB4 PAN3 TMCO6 BRME1
SLC15A4 SSH3 CLK4 LOC100133299 PRDM1 PRRC1 FNBP4 ABCA5 TARDBP POLR1E WAC MCM8 CD40 OBI1 SFI1 SEMA3G STAT2 CWC25 PCDHGA5 PPWD1 LOC649305 TNNC1 NOAZFP USP48 NSMAF
CNPPD1 LOC728175 U2AF1 DNASE1L2 CCNJ CUL4A TCEA2 ZNF439 RBCK1 EPM2AIP1 PHACTR4 LOC100506282 SLC39A1 APPL1 HNRNPDL UBE2C RPGR SNRNP48 SRSF7 KANSL1 THUMPD2 GPATCH8 PTCH1 CCNL1 DCLRE1C
ANK3 IPO5P1 CEP78 MAGI1 DEPDC1 CRYGS MRM2 RPL13 BTN2A2 ZNF747 UBE3B RPL22 PCM1 SART1 SQSTM1 ULK2 P2RX4 SNRNP35 NT5DC2 MLLT10 ANKRD23 LRRC37A17P SIRT1 PRIMPOL PHF2
FOXN3 TMEM39A SNORA70 MAN2A2 MED30 USP34 EIF3D CNNM4 ZNF562 NEMF RDM1 CRIP3 MRPL43 CRTC2 CDC23 MED23 SS18L1 GCNT1 TIAL1 C2orf42 PDCD7 THAP2 MLH1 KRTAP10-1 SLC10A2
PIDD1 TFAM GUSBP3 PHF3 RAD54L2 PROSER1 SIAH2 U2SURP SVBP MRFAP1L1 PUS7L COMMD2 TYK2 RBMX ANKK1 CENATAC THAP6 GATAD1 SLC38A10 BANP ZNF546 CYP39A1 AFMID ARID4B LMBRD1
VPS35L CLASRP STH ERGIC2 FAM106A POLG2 GNRH1 UCKL1 SPIN3 CTDSP2 XRCC1 FSCN3 NKTR RPL7A MALAT1 RGL2 KHDC4 LOC100289230 LOC645937 TCAM1P NAIP LOC90834 SLC25A43 TMEM128 CECR2
LOC100130100 BBC3 PLCG1 DNMT1 PCGF6 DDX39B ZNF692 SNX15 NUP205 XPC SASS6 LMBR1L ABCC5 CSPP1 PTPN18 HDAC6 URI1 LOC283861 PAPOLB CASP12 HARS2 SLC75A1 CIRBP EZH1 MAB21L4
RFLNB LOC114224 EEF1D TRIM68 ZNF761 NFKB1 USP32P2 RUFY2 RFWD3 HNRNPA1P35 GID8 MYEF2 UPF1 PNISR H3-3B GEMIN2 NBPF1 EIF3A GMEB1 MTO1 NFIX USP13 C2orf68 FOXJ2 PER2
PARL HMGN2 TFB1M SF3B2 CCDC88B TPT1-AS1 RUMY4 RAF1 WDR59 EMC3-AS1 ANP32A GGA1 ZRANB2 DDX47 PKNOX1 GABPB1-AS1 CCDC144NL PRPF38B KNTC1 ZMYM5 LAT EBF1 LTBP3 EEF1A1 WSCD1
ARIH2 NIPAL3 PCDHGA2 TLE2 ASB7 CHTOP NCOA6 RPL13AP20 NOL11 SMA4 LINC00615 PTBP2 USP36 SNRNP40 NPM1 ZNF251 LOC649330 RPL5 VPS54 UTP6 PCBP1-AS1 POM121L1P HSF4 RBM15 CCDC59
MGC27382 ZNF350 UGT2B15 METTL3 CHD4 ANKRA2 EIF4B RFXAP BRD1 NUP210 LINC00667 ABT1 MON2 SETD5 TBC1D20 EVA1C SLC2A11 NUP54 SETD2 CTBS SON MTNR1A ZNF589 USPL1 GAREM1
JMJD7-PLA2G4B AKR7A2P1 ARAF RALGAPA1 TXNRD2 PHC2 VPS26A GPBP1 ACSS2 TAS2R5 PPP4R3A ZCCHC8 DHX16 MRNIP TSC22D3 MBIP ATAD2B TGS1 MTG2 RPS3 PRR20A ZNF205-AS1 NXF1 PABPN1L RPL18AP3
DRICH1 WDFY3 SNW1 MCMBP PCID2 KMT5C KIDINS220 SCNM1 RPS6 SMC3 RPL10L URB2 CPSF1 CHD1L CEP250 SEPTIN7P9 LYN SNORD14E METTL25B FLJ42627 ZNF655 SFXN2 ANKS6 USP39 CDKN1B
PCDHGB3 RNF216 RIC3 PPP6R2 FBXL20 HNRNPA1 RPL23AP32 FTSJ1 TXNL4B H2BW2 AMY1B SMN2 ZFP91 AAAS NFATC2IP MUS81 ZNF518A NKX2-1 DDB2 IGLL3P RAD21 PMS2P10 RPL10 GAS1 H3C15
LYG1 ZNF329 ZC3H11A ERCC6L2-AS1 SF1 ZNF644 MBTD1 AKAP1 DHX38 PRKCZ RABGGTB ZFP14 BTBD7 FUS ZP2 CAPN15 PREB KRT34 F2 CTCF SRCIN1 DROSHA AVIL SNHG7 TPCN1
ZNF12 VTN MCM5 STAG2 BRD7 DIDO1 PRIM2 ARL17A HCG27 ZNF559 ZSCAN21 CICP26 KRTCAP3 RBM10 BAGE ZNF418 LOC401357 MED17 LINC02210 NEMP1 AFG2B ST7-OT3 TTC13 RIPPLY2 LOC729915
NFATC3 ATF6B KIAA2013 USP42 CTBP2 ZNF394 DUSP12 RAD52 CTBP2P4 STX3 BTNL2 QSOX2 PCGF3 TMEM253 GATAD2B FBXO31 BAZ2B DAZAP1 HNRNPH1 TSC2 NPIPB15 TRNAU1AP PISD HNRNPU ZNF175
BTAF1 RNF146 SCAF8 PRPSAP2 SLC26A6 FIGNL2 H2BW4P TRAPPC11 TTC17 TRAPPC8 GTF2E2 LOC100129917 TRMT61B CRAMP1 HNRNPD JMJD7 MAVS CPT1B RPS3A PUM2 REL PRPF6 CHD7 NUAK2 SUZ12
NBPF15 CDK13 HDAC3 NMUR1 YTHDC1 ZNF274 KDM2B CNOT6 INPP5B BCL9L TCF15 SMC1A PILRB NPFF ZFAND2B KMT5B SHLD1 LOC100130285 ABHD16A MAN2C1 LSM6 LOC389765 GIGYF1 TAF2 CCDC12
NGDN MPV17L SYCP3 IL11RA CREB3L4 HNRNPH3 TNRC6B ZNF236 LOC100129138 RBM5 MARCHF8 SENP7 ZNF582 CASC3 SPART SLC35B3 CLK2P1 KLHL20 MAN1B1 SYCE2 KDM6A EXOSC2 EXOSC8 ANP32A-IT1 BCL6
AASDH FANCE SMG1P1 EIF2B1 LOC283683 GOLGA4 USP3 OR5A2 RGPD1 SRSF1 CEP95 RPL11 ADD3 NPIPB4 MCF2L AMT LINC01089 AGAP4 LOC171391 LOC283588 LEO1 RBMXL1 OR10K1 CCDC142 GON4L
RAPGEF6 HNRNPA3 FBXW4 ZNF536 MRI1 POLG RPS27A MFAP1 RBMX2 LOC100132240 CLK2 POM121L9P NCOA3 NR1D2 ZNF300 FBXW4P1 UBXN1 OFD1 NBPF11 RNF111 POLA2 CCDC144A CASP8AP2 PLA2G2C SHPRH
IPO9 ESCO1 FANCM ATP7B MPP4 FAM76B NUP98 LOC442572 STK31 NT5C EPG5 ZNF76 DUSP11 COL19A1 NCK2 SEC24A COL7A1 TPTE2P1 SH3BP5 SYF2 ERP44 MLXIP KDM1A ZNF800 SMARCD2
CATSPERG RRAGD ZNF234 HNRNPA1P12 SSH1 COX19 NPIPB5 MSGN1 SDHAP1 DDX56 C11orf58 NFIA ZBED5 VARS2 ARFGAP3 ZCCHC14 ZNF585A RAB26 MEIS1 FGF17 SETD1B METTL17 DNAJC17 PYCARD TLX3
DPY19L1P1 SEC13 ACVR2B THAP11 HYI RNF112 BEND3 ELN COL13A1 ZNF124 RPL21 CDC42SE1 ATAD3A ZBTB49 TNFSF9 LINC01000 KMT2B NPRL2 SSTR5 H2BC15 NSUN6 CHKB RIC1 CRTC3 ARID2
KANSL2 DCP1A TPD52L2 ZNF781 RPS6KB1 DOT1L NPM1P39 IGIP XPA RPL17 EDEM3 YY1 NSUN5P1 NFYA SRPK3 POPDC2 FBXW10B SLC26A5 COL11A2 CLK3 ANKRD39 STK11IP ZSCAN26 LOC643201 ADAM17
SPMIP10 POU2F1 INTS8 PURA PURG TP53INP1 TENT4A TMCC2 EIF3F ABCC8 EEF1G FBXW2 PDE7A RPL36AL RNPEP PHRF1 SLC25A27 MAGOHB XRN1 EXOG ZBTB41 HDAC8 ZNF586 SMYD4 WDR53
ZNF451 PARP16 ZNF490 EXO5 NSMCE4A C14orf132 MUTYH MSH6 NOVA1 GUSB ANKRD12 ACAD8 TRIM72 ZNF506 ELF2 SEMA4C BMS1P20 LINC00623 ARMC8 ALS2 SFPQ MARCKS H3-5 WDR33 TRAK1
HMGXB4 TAF1C NPIPB8 PCDHA13 TNPO3 MLLT6 RINT1 DBIL5P NAB1 TDP1 AP4B1 DKFZP586I1420 POLDIP3 MAP3K3 RNF115 CROCCP2 CLEC4A DHX9 IFNE UBN1 SLC16A13 DEK RBM26 KBTBD7 ZFP30
PVRIG CSNK1A1 RHOD MST1P2 STK38 TSPAN4 FMR1 SOX4 ZNF384 RPL10P1 AOC2 POLH CLN3 SPON2 EIF2S2 MORC3 FSD2 AMBRA1 AKAP12 ZNF304 INTS4 TAF5 SENP1 SCYL3 MDGA1
SPRY2 UBAC2 JAML GNB3 VRK3 SLFNL1 UBXN7 XPO1 NAA16 PGBD1 PGLYRP2 SNHG29 CRYZL1 RFC4 CWF19L2 LOC100287049 AKAP9 TEPSIN MYO5C RRM1 CTSK KARS1 OR8B12 SKI HELQ
GUSBP2 SEL1L3 GUSBP11 NUMA1 SUSD6 SMC5 PIGZ TRMT10B HMGN1 TDRD6 RANBP10 RADIL HINFP DHX29 ATAD5 LLGL2 NEIL1 IQCB1 OR1F1 NUP133 TSTD3P UAP1 CRY1 KRI1 ZNF789
CNOT6L KRABD1 SETDB1 ZNF782 GGT6 ZRANB1 USP1 POLR3F PLXNB2 AP5B1 MGC27345 CCDC136 ZNF785 MIGA2 RGN TMCO2 ODF4 TAF4 ARNT L1TD1 OR4A47 RDH5 H2BC8 ANKRD18B NSUN5
NFRKB MC1R VIPAS39 RPL18 SYNE2 RRN3 PRC1 CFLAR STK10 SDF4 OPLAH HEXD DEPP1 IFRD2 RPS21 ZBTB44 HNRNPUL1 CSNK1E DELE1 HDAC10 ACKR1 GARRE1 HEATR4 TPRA1 ZCCHC4
TMEM109 MAP3K4 PSMC1P9 MYT1 SP2 POLR2D XKR8 MEPCE MIR124-1HG SETD1A ECHDC2 MIDEAS PLAC8L1 SZT2 RPS16 CCNL2 FANCC DDX39A CLIP1 ZNF354B KIF1B GATD1 TUG1 ZNF563 SFMBT1
RBM4B MST1 CCDC116 PCDHA5 STRC FNBP1 RBM4 REV3L SLC37A3 TBC1D3F GABPB1-IT1 RPL7 TENT4B KCTD5 PVR PIWIL4 TRANK1 ZNF576 SCAND2P ADAMTS16 CAMP ARSJ PIGU SARM1 STARD9
RSKR EPC1 LINC01560 ANKZF1 YEATS2 SELENOO PIGS UNC50 IP6K2 ERCC3 GNPNAT1 MGA SLC10A5 KCNC1 RPS8 KAT6A PI4KB NOP53 IBTK DENND4A C1orf35 RSBN1L IMMP1L HAUS3 BTG1
EIF1AX RMND5A ITGB1BP2 CEP192 TSLIG3B RALGAPB PRORSD1P SIRT7 ALAS1 CCAR1 KCNJ12 PPM1A IGSF9B ZNF248 TUBGCP6 PLGLB2 CNTLN NAPRT EIF4ENIF1 ZC3H4 INIP FAM156A KDM4C GFPT2 B4GALT1
ZNF501 ZP1 CROCC H2BC10 TMEM81 CXXC1 CNOT3 DUSP16 GTF3C5 CHD1 EPC2 SYTL1 C2orf15 ACP7 COG7 ZBED8 IFFO2 MACROD1 ANKS3 OSGEP MAPK14 TBCCD1 NANOGP1 ANKAR CREBZF
ANKRD36B SPATA9 NT5C3A LINC00473 TRIM74 SEPTIN9 SLC22A14 APBA3 CYP2E1 EED BCOR AHCTF1 SRGAP2 TRMT2A PKN1 ZNF263 DFFB PHIP SH2B1 GALNT12 HNRNPA3P1 LCE2C ASCC2 RPUSD4 WDR20
ATG2A KDM7A ZNF280C ZNF335 SUN1 BAX SRSF10 ANP32E ZNF266 ZNF26 EIF3E KLHL18 GLCE CTAG1B RSAD1 ZNF618 WASF3 NR2C1 LINC01341 LIPT1 PPHLN1 ZNF34 USP28 CNOT2 GLE1
HERC2P4 TMEM62 ZNF134 CACNA1A GBGT1 ZSCAN23 TTC7B ZNF142 SMDT1 BAG6 GRB7 NDP PHAF1 EEF1AKMT2 NASP LINC00526 DGCR8 PPIG AUP1 ZNF302 ZNF544 UTP18 PRRT2 TIA1 RBM7
GKAP1 PCBP1 SLC38A9 DICER1 NIBAN3 PCDHA1 AKAP8L IRF1 WHAMMP3 REV1 CATSPER2 TEFM PPIH CAD P3H1 RPL3 PMS2P3 SHMT1 MNAT1 FBXL12 GNPAT PPIEL SSNA1 CARINH FLJ37201
CDIPT SDHAF1 DHX32 COQ6 PPOX SEC24B KRT18P55 ZBTB8A TSPAN9 LRRC58 ZNF767P CPVL NME6 MTRF1L RPL13AP6 VEGFD EXOSC7 KLHL17 BRD10 NELFA XKR6 WDR83 GSDMB ERCC6L2 RHOT2
ORC2 LSMEM1 PCNA TCF4 POLK FARP2 AGO3 TGM1 RICTOR HPS5 WDR6 RPAIN MBD4 RPL13AP5 IK KLF13 ZNF862 RBFA CDK9 SF3A1 CAMSAP1 SLIRP-OT1 RPL13AP3 LMNB1 RYK
PCDHGB6 SLC25A44 ZNF738 PRDM4 ECHDC3 ZNF32 PDZD7 TGDS EXOSC10 CEP131 AKAP17A ZNF180 CCDC154 LOC730183 ETV1 PLVAP ERCC5 C20orf204 PRR14 MORC4 LOC646870 ZNF292 HNRNPA0 VPS13B LOC649294
TEP1 RPS11 IRF2BP2 FGF5 H3C8 LIN7C MAP3K6 CBY3 LINC01003 PHTF1 BRICD5 IGHMBP2 NUP153 FLYWCH1 CDK8 EIF2B4 ITFG2 CHRNA10 THOC3 DANCR DIPK2A ZGLP1 TUT4 ZNF793 MTCL1
SLC9A8 PPRC1 DCAF10 C17orf58 LOC100128398 AMY2A MSL2 VIRMA LOC646938 ICE2 YJU2B GUCY2F ATF7 CARMIL3 DCAF8 GTF3C3 GALK1 SOCS5 FANCA MPP3 ZNF611 MCM6 ZNF528 FBXL5 DNMBP
SUPV3L1 TMUB2 GTF3C2 DEFB121 RPL21P44 FBXW10 DAND5 RETREG3 WDSUB1 LOC100131289 GGA2 OSBP2 SPNS1 PER3 BIRC5 HSCB CIC RBM17 LDLRAP1 TSPAN1 ENPP3 NSUN5P2 CNBP ITPKC POU5F1
DGCR5 ESRP2 CCNP ZNF37BP HCG4 RPL15 BAHCC1 NRIP2 EYA3 MBD5 PPM1H HEATR6 ADRM1 WDR90 QRICH1 STARD3 RPP14 NR2F2-AS1 KCTD6 CRK ZNF232 TBC1D2B NANOG TSEN54 RMND1
TWNK IFFO1 COLGALT1 PRKAB2 SPACA6 MGAT4B RCE1 PPFIA4 LOC100130357 MYRFL OSGEPL1 BLMH SYT14 ELL ZNF630 KCNQ1OT1 RRM2 CHD9 PPA1 ZBTB14 INTS4P2 TNFSF12 H3C13 LOC100132705 TSTD2
MIOS KATNA1 MKNK2 RIOK2 ANKLE2 MGRN1 KLF3-AS1 SEC31B ZNF454 EPB41L5 JMJD1C ZFAS1 FLII MED13L BARHL2 RPIA ZNF354C SDHA SLC2A14 SPINK6 ZNF578 CSNK2B MED26 RPS5 DDHD1
NUDCD1 PCDHA9 VASH1 TNRC6C RPL3P2 PHF20 BAG5 ZBTB35 TNFRSF25 KIAA1586 TMPRSS9 ZNF407 STAG3L1 RPL10A ZNF235 NUP58 DCUN1D3 DEDD RPS6KB2 ABCC10 LOC157562 C2orf92 THRAP3 ZNF280D RNF122
RACK1 SUMO4 FAM24B ADAM19 SCRIB HDHD5 NTM COX10 TARBP2 GAK SUMO2 ZNF605 RPS6KA4 CTDSPL2 NRXN2 MTF2 EPB41L4A-AS1 BAK1 POLA1 HERPUD2 ANKFY1 PAG1 SLC9A5 ZNF721 TXNDC11
TEX101 CNPY4 SLC25A34 MMS19 PHYKPL CTR9 GAS5 CYP2D6 TNRC18 DDX5 RLF NUP155 DDX11L5 FAM193A C16orf86 ZDHHC7 TTLL13 E2F6 METTL14 TIMELESS TPRKB KLF11 CREBBP POLR2B CD70
RSF1 POU2F2 BCCIP RRP15 SRSF3 S100PBP TATDN1 ANKRD28 GNA11 VPS72 WHR1 HSD17B11 CBFA2T3 KATNBL1 RPL4 TRPM7 COMMD3 TRIM46 ADCK5 TAB1 TDG LYST ATRIP ZC3H6 CSTF2
MKRN2 STAG3L2 TMEM185A NEBL ALPL SSC5D LRIG2 ADAM9 FGF14 CDC25B SREBF2 ATAD3B CFAP53 SPSB3 ATXN2 LOC100128288 DDIT4 ZBTB6 GPATCH1 HDHD3 MGC16142 SNRPA1 PPP6R3 ING3 MROH1
ATOSA ZNF551 PCDHGB7 KAT5 FCSK AGO4 SLC35E4 PCDHA8 HMGN2P46 MYO1C ARVCF NRF1 EMSY DDX11
